Organism: Bos taurus
Source: Gene Ontology annotations
Aspect: biological process
Evidence codes: IBA biological aspect of ancestor; IEA electronic annotation; ISS sequence or structural similarity

Genes annotated directly (2):
- RTN4IP1 (reticulon 4 interacting protein 1): involved in, ISS
- SEZ6 (seizure related 6 homolog): involved in, IBA

Genes annotated directly: involved in, IEA (5):
CAMK1D, CAMSAP2, CSMD3, DGKG, MARK1

Further genes annotated to more specific terms (38):
- RAPGEF2 (Rap guanine nucleotide exchange factor 2)
- COBL (cordon-bleu WH2 repeat protein)
- FBXW8 (F-box and WD repeat domain containing 8)
- NEDD4 (NEDD4 E3 ubiquitin protein ligase)
- KIAA0319 (KIAA0319)
- CDKL3 (cyclin dependent kinase like 3)
- DHX36 (DEAH-box helicase 36)
- HECW2 (HECT, C2 and WW domain containing E3 ubiquitin protein ligase 2)
- SEMA4D (semaphorin 4D)
- DAB2IP (DAB2 interacting protein)
- CUX2 (cut like homeobox 2)
- RAP2A (RAP2A, member of RAS oncogene family)
- ALK (ALK receptor tyrosine kinase)
- ADGRB3 (adhesion G protein-coupled receptor B3)
- OBSL1 (obscurin like cytoskeletal adaptor 1)
- RELN (reelin)
- CAPRIN2 (caprin family member 2)
- MGARP (mitochondria localized glutamic acid rich protein)
- TNIK (TRAF2 and NCK interacting kinase)
- ZNF296 (zinc finger protein 296)
- BMP7 (bone morphogenetic protein 7)
- PAFAH1B1 (platelet activating factor acetylhydrolase 1b regulatory subunit 1)
- GORASP1 (golgi reassembly stacking protein 1)
- SARM1 (sterile alpha and TIR motif containing 1)
- SS18L1 (SS18L1 subunit of BAF chromatin remodeling complex)
- CAMK2B (calcium/calmodulin dependent protein kinase II beta)
- PACSIN1 (protein kinase C and casein kinase substrate in neurons 1)
- CAPRIN1 (cell cycle associated protein 1)
- NEDD4L (NEDD4 like E3 ubiquitin protein ligase)
- CUL7 (cullin 7)
- LZTS1 (leucine zipper tumor suppressor 1)
- EFHC2 (EF-hand domain containing 2)
- PTN (pleiotrophin)
- BMP5 (bone morphogenetic protein 5)
- HECW1 (HECT, C2 and WW domain containing E3 ubiquitin protein ligase 1)
- RAB21 (RAB21, member RAS oncogene family)
- SDC2 (syndecan 2)
- ANKRD27 (ankyrin repeat domain 27)

GO term: regulation of dendrite development
Any process that modulates the frequency, rate or extent of dendrite development.
Identifier: GO:0050773
Parent terms: is a regulation of neuron projection development; is a regulation of developmental process
Regulates: regulates dendrite development
Child terms with annotated genes: regulation of dendrite morphogenesis (28); positive regulation of dendrite development (7); negative regulation of dendrite development (3)
